Disease: retinitis pigmentosa 67
Species: Danio rerio
Database: Alliance of Genome Resources disease annotations
Description: A retinitis pigmentosa that has material basis in mutation in the NEK2 gene on chromosome 1q32.
Identifier: DOID:0110359
Synonyms: NEK2-RELATED CONDITION; RP67
Parent terms: is a retinitis pigmentosa
Evidence codes: IEA electronic annotation

Associated genes (1):
- nek2 (NIMA-related kinase 2): implicated via orthology, IEA based on NEK2 (Hsa)
